# PMC8558440-Table 5.XLSX-total OE up-Unnamed 3

Organism: Homo sapiens
Source: Enrichr library Rummagene signatures
Set type: gene sets mined from supplementary tables of open-access papers
Resource: https://rummagene.com/

Labelled up (130):
TENM3, ERCC6, ANGPTL4, THSD1, ALKBH5, MICALL1, TET3, TBC1D9, HDAC6, EPHA4, WDR81, RAB3D, LPAR3, SLC9A7, KLF11, SOX8, PLIN2, DESI2, POLR3H, OSMR, MT-CO3, AK5, ZXDC, PHLPP1, ANKRD13B,
SLC4A7, IL13RA1, USP10, SYN2, H3C2, PORCN, HOXB9, MT-ND1, RAB27B, SAP30BP, ADTRP, HOXB8, PRKY, EHBP1, GINS3, H3C13, EEFSEC, ADD2, MT-ATP8, PACS2, CORO2B, WDR45, GNAL, CADM2, NALF2,
FBXL5, STC1, DCAF10, PM20D2, HOXB2, PLPP3, MARK3, RNF144A, SLC45A1, HMOX1, TPPP, STEAP3, DUSP2, PTPRG, BICDL1, KLHL21, H3C15, TSPAN1, HOXB5, SP6, HPCAL4, MTCL1, ARFGEF3, RASGRP3, HKDC1,
GAS1, WLS, ADI1, PPP1R26, NDRG4, ZNF469, SUV39H1, DOCK11, PRRG4, AKT3, ARHGEF4, SLC25A28, TXNIP, CARMIL2, TRPC1, KATNBL1, FTSJ1, ISCA1, VLDLR, MT-ATP6, RPL26L1, B4GALT6, NUMBL, FCGR2A, MT-ND3,
SERPINB6, PFKFB3, LRRC41, CHMP1B, TTI1, KCNC3, SERPINB9, ROBO4, IGFBP2, KIF1A, MAST1, GRIN3B, ERICH1, UST, RAVER2, CHCHD1, TXNRD3, TTC28, CTDP1, THSD4, CD47, PRKX, JAG1, H3C14, MT-CYB,
NEO1, ARHGAP5, BMP6, TSC22D1, RPL26

Study: PMC8558440
